Organism: Caenorhabditis elegans
Source: WormBase phenotype annotations

Genes whose perturbation gives this phenotype (131):
- abcf-1 (ABC transporter domain-containing protein): (RNAi) WBPaper00038381
- ani-2 (Anillin-like protein 2): (RNAi) WBPaper00038381
- arp-11 (Actin-related protein 10): (RNAi) WBPaper00038381
- atln-1 (GB1/RHD3-type G domain-containing protein): (RNAi) WBPaper00038381
- B0041.9 (ncRNA): (RNAi) WBPaper00038381
- B0412.6 (ncRNA): (RNAi) WBPaper00038381
- B0412.7 (ncRNA): (RNAi) WBPaper00038381
- byn-1 (Cell adhesion protein byn-1): (RNAi) WBPaper00038381
- C16A3.11 (ncRNA): (RNAi) WBPaper00038381
- C37C3.2 (Eukaryotic translation initiation factor 5): (RNAi) WBPaper00038381
- cap-1 (F-actin-capping protein subunit alpha): (RNAi) WBPaper00038381
- cars-1 (Cysteine--tRNA ligase, cytoplasmic): (RNAi) WBPaper00038381
- ccf-1 (CCR4-NOT transcription complex subunit 7): (RNAi) WBPaper00038381
- ccm-3 (Programmed cell death protein 10 homolog): (RNAi) WBPaper00038381
- cct-1 (T-complex protein 1 subunit alpha): (RNAi) WBPaper00038381
- cct-2 (T-complex protein 1 subunit beta): (RNAi) WBPaper00038381
- cct-4 (T-complex protein 1 subunit delta): (RNAi) WBPaper00038381
- cct-5 (T-complex protein 1 subunit epsilon): (RNAi) WBPaper00038381
- cct-6 (T-complex protein 1 subunit zeta): (RNAi) WBPaper00038381
- cct-7 (T-complex protein 1 subunit eta): (RNAi) WBPaper00038381
- cct-8 (CCT-theta;T-complex protein 1 subunit theta): (RNAi) WBPaper00038381
- cdk-1 (Cyclin-dependent kinase 1): (RNAi) WBPaper00038381
- chp-1 (Cysteine and histidine-rich domain-containing protein 1): (RNAi) WBPaper00003759
- clec-208 (C-type lectin domain-containing protein): (RNAi) WBPaper00038381
- copb-1 (Coatomer subunit beta): (RNAi) WBPaper00038381
- copb-2 (putative coatomer subunit beta'): (RNAi) WBPaper00038381
- copg-1 (Coatomer subunit gamma;putative coatomer subunit gamma): (RNAi) WBPaper00038381
- cpb-1 (Cytoplasmic polyadenylation element-binding protein 1): (RNAi) WBPaper00026857
- dvc-1 (DNA-dependent metalloprotease dvc-1): (RNAi) WBPaper00038381
- E03H4.8 (COPA/B second beta-propeller domain-containing protein): (RNAi) WBPaper00038381
- eef-2 (Elongation factor 2): (RNAi) WBPaper00038381
- eftu-2 (Tr-type G domain-containing protein): (RNAi) WBPaper00038381
- egl-45 (Eukaryotic translation initiation factor 3 subunit A): (RNAi) WBPaper00038381
- ego-1 (RNA-directed RNA polymerase): (allele) WBPaper00004137
- eif-1 (SUI1 domain-containing protein): (RNAi) WBPaper00038381
- eif-2gamma (protein-synthesizing GTPase): (RNAi) WBPaper00038381
- eif-3.B (Eukaryotic translation initiation factor 3 subunit B): (RNAi) WBPaper00038381
- eif-3.D (Eukaryotic translation initiation factor 3 subunit D): (RNAi) WBPaper00038381
- eif-3.E (Eukaryotic translation initiation factor 3 subunit E): (RNAi) WBPaper00038381
- erfa-3 (GTP-eEF1A C-terminal domain-containing protein;Tr-type G domain-containing protein): (RNAi) WBPaper00038381
- etr-1 (RRM domain-containing protein): (RNAi) WBPaper00051419
- F38A1.8 (SRP54-type proteins GTP-binding domain-containing protein): (RNAi) WBPaper00038381
- F45G2.8 (Mitochondrial import inner membrane translocase subunit tim-16): (RNAi) WBPaper00038381
- F54E7.11 (ncRNA): (RNAi) WBPaper00038381
- fars-1 (phenylalanine--tRNA ligase): (RNAi) WBPaper00038381
- gck-1 (Germinal center kinase 1;non-specific serine/threonine protein kinase): (RNAi) WBPaper00038381
- gld-2 (Poly(A) RNA polymerase gld-2;polynucleotide adenylyltransferase): (RNAi) WBPaper00038381
- glp-4 (Valine--tRNA ligase): (allele) WB:WBVar00094609; (allele) WB:WBVar00604217; (RNAi) WBPaper00038381
- ifet-1 (Translational repressor ifet-1): (RNAi) WBPaper00038381
- iff-1 (Eukaryotic translation initiation factor 5A;Eukaryotic translation initiation factor 5A-1;Translation elongation factor IF5A C-terminal domain-containing protein): (RNAi) WBPaper00038381
- ima-3 (Importin subunit alpha-3): (RNAi) WBPaper00038381
- imb-3 (Importin N-terminal domain-containing protein): (RNAi) WBPaper00038381
- ints-4 (Integrator complex subunit 4/Protein SIEL C-terminal Ig-like domain-containing protein): (RNAi) WBPaper00038381
- kin-19 (Casein kinase I isoform alpha): (RNAi) WBPaper00038381
- lars-1 (Leucine--tRNA ligase): (RNAi) WBPaper00038381
- let-60 (Ras protein let-60): (allele) WBPaper00031318
- lin-41 (Protein lin-41): (RNAi) WBPaper00038381
- lpd-2 (LiPid Depleted): (RNAi) WBPaper00038381
- mog-5 (putative pre-mRNA-splicing factor ATP-dependent RNA helicase mog-5): (RNAi) WBPaper00038381
- mog-7 (GCF C-terminal domain-containing protein): (RNAi) WBPaper00038381
- mrpl-47 (Large ribosomal subunit protein uL29m): (RNAi) WBPaper00038381
- nars-1 (Asparagine--tRNA ligase, cytoplasmic): (RNAi) WBPaper00038381
- nkb-1 (Sodium/potassium-transporting ATPase subunit beta-1): (RNAi) WBPaper00038381
- noca-1 (Non-centrosomal microtubule array protein 1): (RNAi) WBPaper00038381
- npp-10 (Nuclear pore complex protein Nup98): (RNAi) WBPaper00038381
- npp-7 (RanBP2-type domain-containing protein): (RNAi) WBPaper00038381
- nud-1 (Nuclear migration protein nudC): (RNAi) WBPaper00038381
- oops-1 (OOcyte Partner of Spe-11 (oops-1)): (RNAi) WBPaper00038381
- paa-1 (putative serine/threonine-protein phosphatase PP2A regulatory subunit): (RNAi) WBPaper00038381
- pab-1 (Polyadenylate-binding protein): (RNAi) WBPaper00038381
- pars-1 (proline--tRNA ligase): (RNAi) WBPaper00038381
- pas-4 (Proteasome subunit alpha type-7): (RNAi) WBPaper00038381
- pas-5 (Proteasome subunit alpha type-5): (RNAi) WBPaper00038381
- pbs-2 (Proteasome subunit beta): (RNAi) WBPaper00038381
- perm-1 (Epimerase domain-containing protein): (RNAi) WBPaper00038381
- pigb-1 (Mannosyltransferase): (RNAi) WBPaper00038381
- plrg-1 (Pleiotropic regulator 1): (RNAi) WBPaper00038381
- pod-1 (Coronin-7): (RNAi) WBPaper00038381
- prp-19 (Pre-mRNA-processing factor 19): (RNAi) WBPaper00038381
- prp-8 (Pre-mRNA-splicing factor 8 homolog): (RNAi) WBPaper00038381
- puf-5 (Pumilio domain-containing protein 5): (RNAi) WBPaper00029045; (RNAi) WBPaper00004886
- puf-6 (Pumilio domain-containing protein 6): (RNAi) WBPaper00029045; (RNAi) WBPaper00004886
- puf-7 (Pumilio domain-containing protein 7): (RNAi) WBPaper00029045; (RNAi) WBPaper00004886
- R186.3 (ADP-ribosylation factor-related protein 1): (RNAi) WBPaper00038381
- R186.8 (39S ribosomal protein L33, mitochondrial): (RNAi) WBPaper00038381
- rab-11.1 (Ras-related protein rab-11.1): (RNAi) WBPaper00038381
- ran-1 (GTP-binding nuclear protein ran-1): (RNAi) WBPaper00038381
- rpc-2 (DNA-directed RNA polymerase subunit beta): (RNAi) WBPaper00038381
- rpl-19 (Large ribosomal subunit protein eL19): (RNAi) WBPaper00038381
- rpl-4 (Large ribosomal subunit protein uL4): (RNAi) WBPaper00038381
- rplp-0 (Large ribosomal subunit protein uL10): (RNAi) WBPaper00038381
- rpn-7 (26S proteasome non-ATPase regulatory subunit 6): (RNAi) WBPaper00038381
- rps-11: (RNAi) WBPaper00038381
- rps-12: (RNAi) WBPaper00038381
- rps-13: (RNAi) WBPaper00038381
- rps-14: (RNAi) WBPaper00038381
- rps-16: (RNAi) WBPaper00038381
- rps-17: (RNAi) WBPaper00038381
- rps-18: (RNAi) WBPaper00038381
- rps-2: (RNAi) WBPaper00038381
- rps-21: (RNAi) WBPaper00038381
- rps-24: (RNAi) WBPaper00038381
- rps-28: (RNAi) WBPaper00038381
- rps-29: (RNAi) WBPaper00038381
- rps-3: (RNAi) WBPaper00038381
- rps-6: (RNAi) WBPaper00038381
- rpsa-1: (RNAi) WBPaper00038381
- rpt-1 (26S proteasome regulatory subunit 7): (RNAi) WBPaper00038381
- rpt-3 (putative 26S proteasome regulatory subunit 6B): (RNAi) WBPaper00038381
- rpt-4 (putative 26S proteasome regulatory subunit 10B): (RNAi) WBPaper00038381
- sec-23 (Protein transport protein SEC23): (RNAi) WBPaper00038381
- sec-24.1 (Protein transport protein Sec24C): (RNAi) WBPaper00038381
- sftb-1 (Splicing factor 3B subunit 1 domain-containing protein): (RNAi) WBPaper00038381
- skp-1 (mammalian SKIP (Ski interacting protein) homolog): (RNAi) WBPaper00038381
- snap-29 (Soluble NSF attachment protein 29): (RNAi) WBPaper00038381
- snr-1: (RNAi) WBPaper00038381
- snr-2: (RNAi) WBPaper00038381
- snr-6: (RNAi) WBPaper00038381
- srpa-68 (Signal recognition particle subunit SRP68): (RNAi) WBPaper00038381
- syf-3 (Pre-mRNA-splicing factor Syf1/CRNKL1-like C-terminal HAT-repeats domain-containing protein): (RNAi) WBPaper00038381
- T01C3.11 (Spore coat protein;uncharacterized protein): (RNAi) WBPaper00038381
- T05G5.17 (ncRNA): (RNAi) WBPaper00038381
- T07A9.14: (RNAi) WBPaper00038381
- T26G10.1 (Putative ATP-dependent RNA helicase T26G10.1): (RNAi) WBPaper00038381
- tads-1 (Replication termination factor 2): (RNAi) WBPaper00038381
- tba-1 (Tubulin alpha chain): (RNAi) WBPaper00038381
- tbg-1 (Tubulin gamma chain): (RNAi) WBPaper00038381
- teg-4 (Splicing factor 3B subunit 3): (RNAi) WBPaper00038381
- tkr-3 (G-protein coupled receptors family 1 profile domain-containing protein): (RNAi) WBPaper00038381
- uaf-2 (RNA-binding protein;Splicing factor U2AF 35 kDa subunit): (RNAi) WBPaper00038381
- Y57E12AL.6 (uncharacterized protein): (RNAi) WBPaper00038381

Phenotype: oocytes small
The size of haploid female germ cells (oocytes) are significantly smaller compared to control.
Identifier: WBPhenotype:0001945
Parent terms: is a oocyte morphology variant
